Compound: 252003-65-9
Species: Homo sapiens
Database: DSigDB
Evidence: PubChem bioassay activity

Targets (1):
- YES1 (YES proto-oncogene 1, Src family tyrosine kinase): Potency 0.0019 uM
